ALAS1 (Homo sapiens): relations recorded in curated interaction databases

ALAS1 interacts with AARS2 (BioGRID) [PMID 34079125]; ACAD9 (BioGRID) [PMID 32877691]; ACTG1 (BioGRID) [PMID 35271311]; AGK (BioGRID) [PMID 28712724]; AUH (BioGRID) [PMID 32877691]; BCL7A (IntAct/BioGRID) [PMID 25416956]; C1QBP (BioGRID) [PMID 32877691]; C2orf42 (IntAct/BioGRID) [PMID 25416956]; C3orf38 (BioGRID) [PMID 33961781]; C8orf33 (IntAct/BioGRID) [PMID 21900206]; CAMK2D (IntAct/BioGRID) [PMID 28514442]; CAP2 (IntAct/BioGRID) [PMID 32296183]; CCDC90B (BioGRID) [PMID 32877691]; CCHCR1 (IntAct/BioGRID) [PMID 25416956]; CDC73 (IntAct/BioGRID) [PMID 25416956, 25910212, 31515488]; CDK5 (IntAct/BioGRID) [PMID 21900206]; CDKN1A (IntAct/BioGRID) [PMID 21900206]; CERK (IntAct/BioGRID) [PMID 25416956]; CHCHD1 (BioGRID) [PMID 32877691]; CLPP (IntAct/BioGRID) [PMID 26058080, 32628020]; COBL (IntAct/BioGRID) [PMID 32296183]; COX5B (BioGRID) [PMID 33961781]; COX8A (BioGRID) [PMID 34079125]; CS (BioGRID) [PMID 32877691, 34079125]; DNALI1 (IntAct) [PMID 32814053].
ALAS1 interacts with DUSP19 (IntAct/BioGRID) [PMID 21516116, 25416956, 26186194, 28514442, 32296183, 33961781]; ECHDC2 (IntAct/BioGRID) [PMID 28514442]; EP400 (IntAct/BioGRID) [PMID 21516116, 25416956, 32296183]; EXD2 (BioGRID) [PMID 32877691]; FAHD1 (BioGRID) [PMID 33961781]; FASTKD2 (BioGRID) [PMID 32877691]; FASTKD5 (BioGRID) [PMID 32877691]; FBXL8 (IntAct/BioGRID) [PMID 32296183]; FDPS (IntAct/BioGRID) [PMID 28514442, 33961781]; FSTL3 (BioGRID) [PMID 25416956]; FXR1 (IntAct/BioGRID) [PMID 21653829]; GATD3 (BioGRID) [PMID 32877691]; GFM1 (BioGRID) [PMID 32877691]; GFM2 (BioGRID) [PMID 32877691]; GNL3L (IntAct/BioGRID) [PMID 25416956]; GRSF1 (BioGRID) [PMID 32877691]; GRXCR1 (IntAct/BioGRID) [PMID 32296183]; HINT2 (BioGRID) [PMID 32877691, 33961781]; HMGCL (BioGRID) [PMID 26186194, 28514442, 33961781]; HSBP1L1 (IntAct/BioGRID) [PMID 32296183]; HSCB (IntAct/BioGRID) [PMID 28380382, 33957083]; HSPD1 (IntAct/BioGRID) [PMID 29568061]; ICAM5 (IntAct) [PMID 32814053]; ISCA1 (BioGRID) [PMID 33961781]; JRK (IntAct/BioGRID) [PMID 32296183].
ALAS1 interacts with KIF14 (BioGRID) [PMID 31586073]; KIF9 (IntAct/BioGRID) [PMID 32296183]; KLHL35 (IntAct/BioGRID) [PMID 25416956, 32814053]; KTI12 (BioGRID) [PMID 25416956]; LONP1 (BioGRID) [PMID 32877691]; LONRF1 (IntAct/BioGRID) [PMID 25416956, 32296183]; LRPPRC (BioGRID) [PMID 32877691]; LRRC45 (IntAct/BioGRID) [PMID 32296183]; MAGEA9 (BioGRID) [PMID 33961781]; MAGEA9B (BioGRID) [PMID 33961781]; MCAT (IntAct/BioGRID) [PMID 28514442, 33961781]; MDH2 (BioGRID) [PMID 32877691]; METTL17 (BioGRID) [PMID 32877691]; MGST3 (IntAct) [PMID 29568061]; MOV10 (BioGRID) [PMID 22658674]; MRM1 (BioGRID) [PMID 29568061]; MRPL11 (BioGRID) [PMID 32877691]; MRPL58 (BioGRID) [PMID 32877691]; MRPS26 (BioGRID) [PMID 32877691]; MTERF3 (BioGRID) [PMID 32877691]; MTFR2 (IntAct/BioGRID) [PMID 25416956]; MTG2 (BioGRID) [PMID 32877691]; MTIF2 (BioGRID) [PMID 32877691]; MTIF3 (BioGRID) [PMID 32877691]; MTRES1 (BioGRID) [PMID 32877691].
ALAS1 interacts with MTRF1 (BioGRID) [PMID 32877691]; MTRF1L (BioGRID) [PMID 32877691]; MTRFR (BioGRID) [PMID 32877691]; MTSS2 (IntAct/BioGRID) [PMID 32296183]; MYC (IntAct) [PMID 27107014]; NDUFS6 (IntAct/BioGRID) [PMID 28514442, 33961781]; NUDT3 (IntAct/BioGRID) [PMID 21900206]; NXF1 (BioGRID) [PMID 22658674]; OXLD1 (IntAct/BioGRID) [PMID 26186194, 28514442, 33961781]; OXTR (IntAct/BioGRID) [PMID 28298427]; PCK2 (IntAct/BioGRID) [PMID 28514442, 33961781]; PDHA1 (BioGRID) [PMID 34079125]; PDK1 (IntAct/BioGRID) [PMID 29568061]; PDP1 (BioGRID) [PMID 33961781]; PIBF1 (BioGRID) [PMID 32296183]; PIK3CB (IntAct/BioGRID) [PMID 21900206]; PLAU (IntAct/BioGRID) [PMID 21988832]; PMPCA (BioGRID) [PMID 32877691]; PMPCB (BioGRID) [PMID 32877691]; POLDIP2 (IntAct/BioGRID) [PMID 21516116, 25416956]; PPL (IntAct/BioGRID) [PMID 25416956, 32296183]; PRKN (BioGRID) [PMID 35256949]; RAP1B (IntAct/BioGRID) [PMID 21900206]; RCC1L (BioGRID) [PMID 32877691]; RCHY1 (IntAct/BioGRID) [PMID 28514442, 33961781].
ALAS1 interacts with RNF168 (IntAct/BioGRID) [PMID 32296183]; RPUSD4 (BioGRID) [PMID 32877691]; RTL8B (IntAct/BioGRID) [PMID 25416956, 32296183]; S100B (BioGRID) [PMID 33961781]; SH2D4A (IntAct/BioGRID) [PMID 25416956]; SIRT4 (IntAct) [PMID 25525879]; SLIRP (BioGRID) [PMID 32877691]; SNRPB2 (IntAct/BioGRID) [PMID 32296183]; SNX20 (IntAct/BioGRID) [PMID 25416956]; SSBP1 (BioGRID) [PMID 32877691]; STAMBP (IntAct/BioGRID/HPRD) [PMID 16730941]; SUMO2 (IntAct/BioGRID) [PMID 21900206]; TACO1 (BioGRID) [PMID 32877691]; TBRG4 (BioGRID) [PMID 32877691]; TCEA2 (IntAct/BioGRID) [PMID 25416956]; TEKT4 (IntAct/BioGRID) [PMID 25416956, 32296183]; TFAM (BioGRID) [PMID 32877691]; THEM4 (IntAct/BioGRID) [PMID 28514442, 33961781]; TK1 (IntAct/BioGRID) [PMID 21900206]; TMOD3 (IntAct/BioGRID) [PMID 28514442, 33961781]; TMOD4 (IntAct/BioGRID) [PMID 28514442, 33961781]; TMSB10 (IntAct/BioGRID) [PMID 21516116, 25416956, 32296183]; TMSB4X (BioGRID) [PMID 25416956]; TMSB4XP6 (BioGRID) [PMID 25416956]; TRAP1 (BioGRID) [PMID 34079125].
ALAS1 interacts with TRMT61B (IntAct/BioGRID) [PMID 28514442, 29568061, 33961781]; TRUB2 (BioGRID) [PMID 32877691]; TSFM (BioGRID) [PMID 32877691]; TTC23 (IntAct/BioGRID) [PMID 25416956]; TUFM (BioGRID) [PMID 32877691]; USP20 (IntAct/BioGRID) [PMID 25416956]; UTP14C (IntAct/BioGRID) [PMID 32296183]; VHL (BioGRID) [PMID 16234850]; VWA8 (BioGRID) [PMID 32877691]; WIPF1 (IntAct/BioGRID) [PMID 25416956]; ZFYVE26 (IntAct/BioGRID) [PMID 25416956]; ZMAT1 (BioGRID) [PMID 25416956, 32296183]; ZNF175 (IntAct/BioGRID) [PMID 25416956, 32296183]; ZNF564 (IntAct/BioGRID) [PMID 25416956, 32296183].